NAPROXEN
Homo sapiens, Enrichr library DGIdb Drug Targets 2024

Set type: protein targets of a drug or compound
Resource: https://dgidb.org/

Genes (12):
- ALB (albumin)
- CBX1 (chromobox 1)
- CXCL8 (C-X-C motif chemokine ligand 8)
- CYP1A2 (cytochrome P450 family 1 subfamily A member 2)
- CYP2C19 (cytochrome P450 family 2 subfamily C member 19)
- CYP2C9 (cytochrome P450 family 2 subfamily C member 9)
- CYP2D6 (cytochrome P450 family 2 subfamily D member 6 (gene/pseudogene))
- CYP3A4 (cytochrome P450 family 3 subfamily A member 4)
- PLAT (plasminogen activator, tissue type)
- PTGS1 (prostaglandin-endoperoxide synthase 1)
- PTGS2 (prostaglandin-endoperoxide synthase 2)
- SAA1 (serum amyloid A1)
